Organism: Homo sapiens
Source: Harmonizome dataset DepMap CRISPR Gene Dependency
Set type: cell line
Association: gene-cell line associations by sensitivity of cell line to gene knockdown
Measurement: relative cell proliferation

Genes (289):
DNAJC21 JKAMP ARFIP1 SHISAL1 PSENEN HAS3 PTPRE KCNK13 TNFRSF19 SLC5A12 ITGA3 KRTAP1-5 USP34 SPACDR TNRC18 CDH9 VTA1 TMEM60 BRME1 DDRGK1 PHLDB2 CYP2D6 PPHLN1 BEND5 DDC
CHMP1A GUCY1A1 TMEM203 UBE4A NCSTN CASTOR2 WNT8A USP25 NCOA5 TNS3 SLCO1A2 BAIAP2 TTLL12 ACE2 DOCK3 H4C16 PRKD1 IAPP PTP4A2 REG3A NCOR2 WASF2 UGT1A10 SLC12A7 DNAH6
VPS4B ITGBL1 TAFA5 RNF114 DOCK5 RDH10 ZNF611 RAB35 DLG5 SLC1A5 FAM184B KTN1 NRXN1 ZNF749 HSBP1 SIRPB1 C6orf132 CSNK2A1 MDGA2 OR13C2 MAFF SIAE AIP CIRBP PRAMEF11
PATE1 NLK PRSS8 TCEAL9 GAB1 ZSCAN23 CYBC1 OR51B4 SELE PHF8 OR10Z1 HSPA13 RIPPLY1 IFFO2 ELMO3 GIT1 SAV1 ATRNL1 SENP2 SLC16A7 CRK CTNNA2 TEAD3 ITGB1 RD3L
TRIO TRHR RPL10L HIVEP2 ODR4 CCL20 SEPTIN9 PLA2G2D LAMP2 ST8SIA1 DMTF1 OR5J2 TASOR2 CEP15 IZUMO3 NAALADL2 GNGT1 SH2D7 PIRT CDK5RAP3 AP5S1 TIMP2 IFNB1 VPS35L BRK1
OR4D10 TEAD1 ADAMTSL5 SLC35B3 OR4K2 CEBPB VASP GAP43 NPY2R ASPNAT ZNF236 SECISBP2 SRC RBM27 GOLGA6L6 SIN3B MESD RTL6 BEND2 KDM5B LIN54 EPB41L2 TBC1D2 UNC5C RND3
ATP11B JUP PAGE1 KLF6 TP73 SKOR2 EGFR SOX9 NRG1 OR2T4 OR6C1 SSMEM1 IQGAP1 SPRR4 OR4A5 GMEB2 SLC7A1 BCAR1 GSTA1 RSRC2 OR2T10 BTBD2 SLC39A11 RALBP1 CYP3A7
SLC39A3 TWSG1 CTC1 HSPA4 TAB1 ARG1 ACSM2B AADACL4 FBXO7 ARMCX4 CYFIP1 SMOX TXNDC2 GYS2 DMAC2L WASF1 OR1A2 OR10H4 ZNF638 C22orf31 RAF1 ZNF729 PCDHB10 KCNJ5 PSEN1
CDK20 CYTH1 ZNF257 H2AP ANKRD61 CYP26B1 CLEC7A OR4K5 VWA5A FNDC9 FIS1 LRP5 PACRGL KRT74 PLXNA4 CACNG7 PHETA2 OR56B1 PLGRKT MSL1 SLTM SPRYD7 TNFRSF4 INIP CFHR3
SYNDIG1 ARHGAP44 IQCF6 MSRA KIAA0825 PDK1 OR5T1 CAPN6 TLE5 USP29 CSDE1 KCNJ16 TMEM117 RBPMS2 NFAM1 NSMCE4A SIGLEC5 CDO1 SH2D1A SYT1 MUC15 CFDP1 MUC22 VPS4A RAPGEF3
FGB ATXN3L PPARG HLA-DMB VGLL1 LEAP2 JDP2 STXBP6 ARHGEF7 SMARCC2 IST1 PLPPR1 TLK1 C10orf120 XKRX GRHL2 IFNA10 CFAP47 TAS2R16 PARVG NQO2 PPP1R17 POT1 CCL16 OR9K2
SERPINA11 RBM33 CCHCR1 RANBP3 PPM1K RPH3A ZNF385D KRTAP26-1 FAM222A KLHL3 NEUROG1 ZFP36L1 SYT14 GYPC

Gene set: SNU213
cell line derived from pancreas (Cancer Cell Line Encyclopedia)
Link: https://depmap.org/portal/cell_line/ACH-000266
